# abnormal cardiac cell glucose uptake

Organism: Mus musculus (genes given as human orthologs)
Source: Harmonizome dataset MPO Gene-Phenotype Associations
Set type: phenotype
Association: gene-phenotype associations from phenotyping studies of knockout mice
Measurement: association by various assays depending on phenotype

anomalous ability of the cells of the heart to take in glucose (Mammalian Phenotype Ontology, MP_0004039)

Genes (7):
THRB FABP3 EPM2A LMBRD1 TXNIP CD36 THRA

Link: http://www.informatics.jax.org/searches/Phat.cgi?id=MP:0004039
